Organism: Dictyostelium discoideum
Source: Gene Ontology annotations
Aspect: cellular component
Evidence codes: IBA biological aspect of ancestor; IEA electronic annotation; ISS sequence or structural similarity

Genes annotated directly (3):
- gcn5 (GCN5-related N-acetyltransferase): part of, ISS; IBA
- DDB_G0285275 (hypothetical protein): part of, IEA
- DDB_G0275159 (hypothetical protein): part of, ISS

Further genes annotated to more specific terms (22):
arpD, DDB_G0267638, DDB_G0271948, DDB_G0271982, DDB_G0272054, DDB_G0274581, DDB_G0280119, DDB_G0280777, DDB_G0282425, DDB_G0283075, DDB_G0284641, DDB_G0287727, DDB_G0287951, DDB_G0288747, DDB_G0289573, DDB_G0292000, taf12, taf5, taf6, taf9, tra1, wdr5

GO term: histone acetyltransferase complex
A protein complex that possesses histone acetyltransferase activity.
Identifier: GO:0000123
Synonyms: histone acetylase complex
Parent terms: is a protein acetyltransferase complex; part of chromatin
Child terms with annotated genes: SAGA-type complex (12); H4 histone acetyltransferase complex (13)
